Gene list: naringin CTD 00000212
Species: Homo sapiens
Database: Enrichr library DSigDB
Set type: genes related to a drug: targets, kinase assay hits, perturbation signatures and literature links
Resource: http://tanlab.ucdenver.edu/DSigDB/DSigDBv1.0/

Genes (15):
BAX CASP3 CASP9 CYP1A1 CYP1A2 CYP1B1 CYP2C9 CYP3A4 EHMT2 FADD FAS HPSE ICAM1 TP53 UBE2N
